# guanine deaminase activity

Organism: Rattus norvegicus
Source: Gene Ontology annotations
Aspect: molecular function
Evidence codes: IBA biological aspect of ancestor; IDA direct assay; IEA electronic annotation; ISO sequence orthology; ISS sequence or structural similarity

Catalysis of the reaction: guanine + H2O + H+ = xanthine + NH4+.

Genes annotated directly (1):
- Gda (guanine deaminase): enables, IDA PMID:11784697; IEA; ISS; IBA; 1 more

Identifier: GO:0008892
Parent terms: is a hydrolase activity, acting on carbon-nitrogen (but not peptide) bonds, in cyclic amidines; is a deaminase activity
